GO term: nucleosome
Species: Saccharomyces cerevisiae S288C
Database: Gene Ontology annotations
Description: A complex comprised of DNA wound around a multisubunit core and associated proteins, which forms the primary packing unit of DNA into higher order structures.
Identifier: GO:0000786
Parent terms: is a protein-DNA complex; part of chromatin
Child terms with annotated genes: CENP-A containing nucleosome (3)
Aspect: cellular component
Evidence codes: IBA biological aspect of ancestor; IDA direct assay; IEA electronic annotation; IPI physical interaction; TAS traceable author statement

Genes annotated directly (18):
- HTA1 (histone H2A): part of, IPI PMID:11566884; TAS PMID:2275823; IEA; IBA
- DOT1 (histone methyltransferase DOT1): part of, IEA
- CAC2 (Cac2p): part of, IDA PMID:30239791
- MSI1 (Msi1p): part of, IDA PMID:30239791
- HTB1 (histone H2B): part of, IDA PMID:9256430; IEA
- HHO1 (histone H1): part of, IEA
- EPL1 (Epl1p): part of, IDA PMID:21984211
- HTB2 (histone H2B): part of, IPI PMID:11566884; TAS PMID:2275823; IEA
- YNG2 (histone acetyltransferase YNG2): part of, IDA PMID:21984211
- ESA1 (NuA4 histone acetyltransferase complex catalytic subunit ESA1): part of, IDA PMID:21984211
- RLF2 (Rlf2p): part of, IDA PMID:30239791
- HTA2 (histone H2A): part of, TAS PMID:2275823; IEA; IBA
- HHF1 (histone H4): is active in, TAS PMID:2275823 | part of, IPI PMID:11566884; TAS PMID:2275823; IEA
- HHT2 (histone H3): is active in, TAS PMID:2275823 | part of, IPI PMID:11566884; TAS PMID:2275823; IEA
- HHT1 (histone H3): is active in, TAS PMID:2275823 | part of, IPI PMID:11566884; TAS PMID:2275823; IEA
- HTZ1 (histone H2AZ): part of, IEA; IBA
- CSE4 (centromeric DNA-binding histone H3-like protein CSE4): part of, IEA
- HHF2 (histone H4): is active in, TAS PMID:2275823 | part of, IPI PMID:11566884; TAS PMID:2275823; IEA
